# CASP16P

Organism: Homo sapiens
Source: miEAA, miRTarBase mature

microRNAs (82):
hsa-miR-4779, hsa-miR-7107-5p, hsa-miR-4695-5p, hsa-miR-1827, hsa-miR-885-5p, hsa-miR-7-5p, hsa-miR-1282, hsa-miR-4649-3p, hsa-miR-5587-3p, hsa-miR-4731-5p, hsa-miR-4717-5p, hsa-miR-4665-3p, hsa-miR-940, hsa-miR-4475, hsa-miR-6784-5p, hsa-miR-8052, hsa-miR-7151-5p, hsa-miR-512-3p, hsa-miR-7-2-3p, hsa-miR-181d-3p, hsa-miR-5089-5p, hsa-miR-6807-5p, hsa-miR-877-5p, hsa-miR-4478, hsa-miR-7977,
hsa-miR-4266, hsa-miR-619-5p, hsa-miR-3192-3p, hsa-miR-5688, hsa-miR-6077, hsa-miR-495-3p, hsa-miR-6791-5p, hsa-miR-6866-5p, hsa-miR-3143, hsa-miR-4308, hsa-miR-5707, hsa-miR-3929, hsa-miR-1291, hsa-miR-4282, hsa-miR-532-5p, hsa-miR-7-1-3p, hsa-miR-3199, hsa-miR-5704, hsa-miR-3180, hsa-miR-942-3p, hsa-miR-5690, hsa-miR-891a-5p, hsa-miR-1295a, hsa-miR-3151-3p, hsa-miR-1234-3p,
hsa-miR-4762-3p, hsa-miR-6816-5p, hsa-miR-424-3p, hsa-miR-15a-3p, hsa-miR-4454, hsa-miR-6506-5p, hsa-miR-3182, hsa-miR-365b-5p, hsa-miR-6808-5p, hsa-miR-5589-5p, hsa-miR-3173-5p, hsa-miR-4292, hsa-miR-6799-3p, hsa-miR-7515, hsa-miR-3196, hsa-miR-6756-5p, hsa-miR-6893-5p, hsa-miR-196a-3p, hsa-miR-3180-3p, hsa-miR-6775-3p, hsa-miR-4655-5p, hsa-miR-6798-3p, hsa-miR-6125, hsa-miR-365a-5p, hsa-miR-6766-5p,
hsa-miR-3186-3p, hsa-miR-7160-5p, hsa-miR-4722-5p, hsa-miR-4768-3p, hsa-miR-4648, hsa-miR-302c-5p, hsa-miR-10a-3p
